Transcription factor: Nr4a1 (nuclear receptor subfamily 4, group A, member 1)
Species: Mus musculus
Database: TFLink, small-scale evidence

Targets (10):
- Ar (androgen receptor): inferred by curator [TRRUST]; PMID 22761936, 29087512
- Cyp21a1 (cytochrome P450, family 21, subfamily a, polypeptide 1): inferred by curator [TRRUST]; PMID 8380897, 29087512, 7623827
- Edn1 (endothelin 1): chromatin immunoprecipitation assay, inferred by curator [GTRD, TRRUST]; PMID 29087512, 25284689, 27924024
- Fasl (Fas ligand): inferred by curator [TRRUST]; PMID 12707336, 29087512
- Hsd3b1 (hydroxy-delta-5-steroid dehydrogenase, 3 beta- and steroid delta-isomerase 1): chromatin immunoprecipitation assay, inferred by curator [GTRD, TRRUST]; PMID 27924024, 29087512, 25092869
- Kcnb1 (potassium voltage gated channel, Shab-related subfamily, member 1): chromatin immunoprecipitation assay, inferred by curator [GTRD, TRRUST]; PMID 29087512, 27924024, 16972792
- Nkx2-5 (NK2 homeobox 5): chromatin immunoprecipitation assay, inferred by curator [GTRD, TRRUST]; PMID 21152044, 29087512, 27924024
- Prl (prolactin): inferred by curator [TRRUST]; PMID 8380897, 29087512
- Prmt1 (protein arginine N-methyltransferase 1): inferred by curator [TRRUST]; PMID 19095693, 29087512
- Serpine1 (serine (or cysteine) peptidase inhibitor, clade E, member 1): inferred by curator [TRRUST]; PMID 15361354, 29087512
